Organism: Homo sapiens
Source: Probes & Drugs

Targets (4):
- ALDH1A1 (aldehyde dehydrogenase 1 family member A1): biochemical pActivity 4.6
- CYP3A4 (cytochrome P450 family 3 subfamily A member 4): biochemical pActivity 4.5
- LMNA (lamin A/C): biochemical pActivity 4.45
- TDP1 (tyrosyl-DNA phosphodiesterase 1): biochemical pActivity 4.57

Compound: METHOPRENE
